Structure: apical ectodermal ridge
Species: Mus musculus
Database: Alliance of Genome Resources curated wild-type expression
Identifier: EMAPA:32744
Parent terms: part of limb ectoderm
Child terms with annotated genes: forelimb bud apical ectodermal ridge (97); hindlimb bud apical ectodermal ridge (48); handplate apical ectodermal ridge (55); footplate apical ectodermal ridge (42)
Aspect: anatomical structure

Genes expressed here (111):
- Mbd2 (methyl-CpG binding domain protein 2): (TS19, RNA in situ) PMID:20059953; (TS17, RNA in situ) PMID:20059953
- Fzd10 (frizzled class receptor 10): (TS19, RNA in situ) PMID:18364260
- Mpzl2 (myelin protein zero-like 2): (TS19, RNA in situ) PMID:17362876; (TS17, RNA in situ) PMID:17362876; 1 more
- Ppp1r16b (protein phosphatase 1, regulatory subunit 16B): (TS17, RNA in situ) PMID:20059953
- Cd44 (CD44 antigen): (TS16, RNA in situ) PMID:8906423; (TS16, RT-PCR) PMID:8906423; 1 more
- Wnt11 (WNT family member 11): (TS19, RNA in situ) PMID:18364260
- Igfbp5 (insulin-like growth factor binding protein 5): (TS17, RNA in situ) PMID:10926090
- Etv4 (ets variant 4): (TS19, RNA in situ) PMID:9285689
- Dkk1 (dickkopf WNT signaling pathway inhibitor 1): (TS19, RNA in situ) PMID:12413903; (TS19, RNA in situ) PMID:20144607; 1 more
- Ripk4 (receptor-interacting serine-threonine kinase 4): (TS19, RNA in situ) PMID:20059953
- Irf6 (interferon regulatory factor 6): (TS17, RNA in situ) PMID:20059953; (TS19, RNA in situ) PMID:20059953
- Msx1 (msh homeobox 1): (TS19, RNA in situ) PMID:1353971; (TS19, RNA in situ) PMID:20059953; 3 more
- Zfp704 (zinc finger protein 704): (TS17, RNA in situ) PMID:17693064; (TS19, RNA in situ) PMID:17693064; 1 more
- Cibar1 (CBY1 interacting BAR domain containing 1): (TS19, immunohistochemistry) PMID:30395363
- Atf6b (activating transcription factor 6 beta): (TS17, RNA in situ) PMID:20059953
- Snrpb (small nuclear ribonucleoprotein B): (TS17, RNA in situ) PMID:20059953
- Bpnt1 (3'(2'), 5'-bisphosphate nucleotidase 1): (TS17, RNA in situ) PMID:20059953
- Id3 (inhibitor of DNA binding 3): (TS19, RNA in situ) PMID:20059953; (TS17, RNA in situ) PMID:20059953
- Snai2 (snail family zinc finger 2): (TS17, RNA in situ) PMID:20059953
- Dlg1 (discs large MAGUK scaffold protein 1): (TS17, knock-in reporter) PMID:11238884; (TS17, immunohistochemistry) PMID:11238884
- Nhs (NHS actin remodeling regulator): (TS19, knock-in reporter) PMID:14564667
- Sp6 (trans-acting transcription factor 6): (TS19, RNA in situ) PMID:20059953; (TS17, RNA in situ) PMID:20059953
- Msx2 (msh homeobox 2): (TS19, RNA in situ) PMID:15081361; (TS19, RNA in situ) PMID:9207129; 3 more
- Irf7 (interferon regulatory factor 7): (TS17, RNA in situ) PMID:20059953
- Plxdc2 (plexin domain containing 2): (TS19, knock-in reporter) PMID:17280871
- Meis1 (Meis homeobox 1): (TS17, RNA in situ) PMID:20059953
- Fgf4 (fibroblast growth factor 4): (TS19, RNA in situ) PMID:20067783; (TS18, RNA in situ) PMID:1531642; 2 more
- Shh (sonic hedgehog signaling molecule): (TS17, immunohistochemistry) PMID:20643351
- Dlx2 (distal-less homeobox 2): (TS17, RNA in situ) PMID:9463360; (TS17, RNA in situ) PMID:20059953; 2 more
- Dlx3 (distal-less homeobox 3): (TS17, RNA in situ) PMID:20059953; (TS19, RNA in situ) PMID:20059953
- Trp63 (transformation related protein 63): (TS17, RNA in situ) PMID:20059953; (TS19, RNA in situ) PMID:20059953
- Frem2 (Fras1 related extracellular matrix protein 2): (TS17, immunohistochemistry) PMID:17251066
- Edar (ectodysplasin-A receptor): (TS16, RNA in situ) PMID:11023871
- Ctnnb1 (catenin beta 1): (TS17, RNA in situ) PMID:20059953; (TS19, RNA in situ) PMID:20059953
- Ano3 (anoctamin 3): (TS17, RNA in situ) PMID:18729231
- Zfp219 (zinc finger protein 219): (TS17, RNA in situ) PMID:20059953; (TS19, RNA in situ) PMID:20059953
- Mms19 (MMS19 cytosolic iron-sulfur assembly component): (TS17, RNA in situ) PMID:20059953
- Igfbp2 (insulin-like growth factor binding protein 2): (TS18, RNA in situ) PMID:10926090
- Sp8 (trans-acting transcription factor 8): (TS19, RNA in situ) PMID:20059953; (TS17, RNA in situ) PMID:15358670; 1 more
- Rfng (RFNG O-fucosylpeptide 3-beta-N-acetylglucosaminyltransferase): (TS19, knock-in reporter) PMID:19479951; (TS17, knock-in reporter) PMID:19479951; 1 more
- Kremen2 (kringle containing transmembrane protein 2): (TS17, RNA in situ) PMID:12421700
- Apcdd1 (adenomatosis polyposis coli down-regulated 1): (TS17, RNA in situ) PMID:15465500
- Mab21l2 (mab-21-like 2): (TS17, RNA in situ) PMID:10556287
- Ell2 (elongation factor for RNA polymerase II 2): (TS17, RNA in situ) PMID:20059953; (TS19, RNA in situ) PMID:20059953
- Gja1 (gap junction protein, alpha 1): (TS19, RNA in situ) PMID:14729836; (TS19, immunohistochemistry) PMID:1315676
- Lsr (lipolysis stimulated lipoprotein receptor): (TS19, RNA in situ) PMID:20059953; (TS17, RNA in situ) PMID:20059953
- En2 (engrailed 2): (TS16, immunohistochemistry) PMID:1680044
- Fjx1 (four jointed box 1): (TS19, RNA in situ) PMID:16145673; (TS19, RNA in situ) PMID:10072791; 1 more
- Slc25a13 (solute carrier family 25 (mitochondrial carrier, adenine nucleotide translocator), member 13): (TS17, RNA in situ) PMID:10610724
- Tiam1 (T cell lymphoma invasion and metastasis 1): (TS17, RNA in situ) PMID:12466854
- Irx1 (Iroquois homeobox 1): (TS17, RNA in situ) PMID:9486539
- Fras1 (Fraser extracellular matrix complex subunit 1): (TS17, immunohistochemistry) PMID:17251066
- Otx1 (orthodenticle homeobox 1): (TS19, RNA in situ) PMID:20059953; (TS17, RNA in situ) PMID:20059953
- Sem1 (SEM1, 26S proteasome complex subunit): (TS19, RNA in situ) PMID:22914741
- Prickle1 (prickle planar cell polarity protein 1): (TS17, RNA in situ) PMID:14516664
- Flrt3 (fibronectin leucine rich transmembrane protein 3): (TS17, RNA in situ) PMID:16872596; (TS17, RNA in situ) PMID:18448090
- Spry1 (sprouty RTK signaling antagonist 1): (TS19, RNA in situ) PMID:20059953; (TS17, RNA in situ) PMID:20059953
- Zim1 (zinc finger, imprinted 1): (TS17, RNA in situ) PMID:20059953; (TS19, RNA in situ) PMID:20059953
- Wnt10a (WNT family member 10A): (TS19, RNA in situ) PMID:18364260
- Etl4 (enhancer trap locus 4): (TS16, RNA in situ) PMID:26678520; (TS19, knock-in reporter) PMID:9706697
- Nos3 (nitric oxide synthase 3, endothelial cell): (TS19, RNA in situ) PMID:18556578
- Bmp4 (bone morphogenetic protein 4): (TS17, RNA in situ) PMID:11171399; (TS17, RNA in situ) PMID:1893873; 5 more
- Tle5 (TLE family member 5, transcriptional modulator): (TS17, RNA in situ) PMID:20059953
- Fgf8 (fibroblast growth factor 8): (TS18, RNA in situ) PMID:7583127; (TS19, RNA in situ) PMID:23994639; 22 more
- Wnt5a (WNT family member 5A): (TS19, RNA in situ) PMID:18364260
- Zfp326 (zinc finger protein 326): (TS19, RNA in situ) PMID:20059953; (TS17, RNA in situ) PMID:20059953
- Mkks (McKusick-Kaufman syndrome): (TS19, knock-in reporter) PMID:16170314
- Col2a1 (collagen, type II, alpha 1): (TS17, RNA in situ) PMID:9256352
- Ptch1 (patched 1): (TS19, knock-in reporter) PMID:25448692
- Mycl (Mycl proto-oncogene, bHLH transcription factor): (TS19, RNA in situ) PMID:20059953; (TS17, RNA in situ) PMID:20059953
- Pcsk6 (proprotein convertase subtilisin/kexin type 6): (TS19, RNA in situ) PMID:8698813
- Fzd1 (frizzled class receptor 1): (TS19, RNA in situ) PMID:18364260
- Cimap3 (ciliary microtubule associated protein 3): (TS17, immunohistochemistry) PMID:20643351
- Isl2 (insulin related protein 2 (islet 2)): (TS17, RNA in situ) PMID:20059953; (TS19, RNA in situ) PMID:20059953
- Hoxc8 (homeobox C8): (TS17, immunohistochemistry) PMID:9723177
- Nes (nestin): (TS19, immunohistochemistry) PMID:9084133
- Frem1 (Fras1 related extracellular matrix protein 1): (TS17, immunohistochemistry) PMID:17251066
- Bmp7 (bone morphogenetic protein 7): (TS17, RNA in situ) PMID:7605753
- Klf4 (Kruppel-like transcription factor 4 (gut)): (TS18, RNA in situ) PMID:12845703; (TS19, RNA in situ) PMID:12845703
- Sulf1 (sulfatase 1): (TS17, RNA in situ) PMID:18213582; (TS19, RNA in situ) PMID:18213582
- Uchl3 (ubiquitin carboxyl-terminal esterase L3 (ubiquitin thiolesterase)): (TS17, RNA in situ) PMID:10713173
- Dlx4 (distal-less homeobox 4): (TS19, RNA in situ) PMID:20059953; (TS17, RNA in situ) PMID:20059953
- Glcci1 (glucocorticoid induced transcript 1): (TS19, RNA in situ) PMID:15511637
- Dlx5 (distal-less homeobox 5): (TS19, RNA in situ) PMID:22442009; (TS19, RNA in situ) PMID:22914741; 2 more
- Tcea3 (transcription elongation factor A (SII), 3): (TS17, RNA in situ) PMID:19658189
- Wnt10b (WNT family member 10B): (TS19, RNA in situ) PMID:18364260
- Ptch2 (patched 2): (TS19, knock-in reporter) PMID:25448692
- Scube3 (signal peptide, CUB domain, EGF-like 3): (TS17, knock-in reporter) PMID:20957652; (TS19, knock-in reporter) PMID:20957652
- Bmp2 (bone morphogenetic protein 2): (TS19, RNA in situ) PMID:9152009; (TS19, RNA in situ) PMID:19327734; 5 more
- Cirsr (corepressor of RBPJ and splicing regulator): (TS19, RNA in situ) PMID:20059953; (TS17, RNA in situ) PMID:20059953
- Atf7ip (activating transcription factor 7 interacting protein): (TS17, RNA in situ) PMID:20059953
- En1 (engrailed 1): (TS17, RNA in situ) PMID:9463360; (TS16, immunohistochemistry) PMID:1680044; 5 more
- Eogt (EGF domain specific O-linked N-acetylglucosamine transferase): (TS19, RNA in situ) PMID:23522784
- Frem3 (Fras1 related extracellular matrix protein 3): (TS17, immunohistochemistry) PMID:17251066
- Dlx6 (distal-less homeobox 6): (TS19, RNA in situ) PMID:22914741; (TS19, RNA in situ) PMID:20059953; 3 more
- Cdkn1c (cyclin dependent kinase inhibitor 1C): (TS19, immunohistochemistry) PMID:11677056
- Fgfr2 (fibroblast growth factor receptor 2): (TS17, RNA in situ) PMID:1315677
- Kremen1 (kringle containing transmembrane protein 1): (TS17, RNA in situ) PMID:12421700
- Zfp157 (zinc finger protein 157): (TS19, knock-in reporter) PMID:23315963
- Efna3 (ephrin A3): (TS17, RNA in situ) PMID:16466970
- Sall4 (spalt like transcription factor 4): (TS19, knock-in reporter) PMID:18781635
- Rspo2 (R-spondin 2): (TS17, knock-in reporter) PMID:18067586; (TS19, knock-in reporter) PMID:17904116; 2 more
- Cobl (cordon-bleu WH2 repeat): (TS17, knock-in reporter) PMID:7586755
- Tle4 (transducin-like enhancer of split 4): (TS17, RNA in situ) PMID:7490078
- Tcf7 (transcription factor 7, T cell specific): (TS19, RNA in situ) PMID:20059953; (TS17, RNA in situ) PMID:20059953
- Sqstm1 (sequestosome 1): (TS17, RNA in situ) PMID:20059953
- Cdh1 (cadherin 1): (TS19, knock-in reporter) PMID:15673570; (TS19, RNA in situ) PMID:12761851; 1 more
- Btg1 (BTG anti-proliferation factor 1): (TS17, RNA in situ) PMID:20059953
- Sp9 (trans-acting transcription factor 9): (TS19, RNA in situ) PMID:15358670; (TS17, RNA in situ) PMID:15358670
- Tead3 (TEA domain family member 3): (TS17, RNA in situ) PMID:20059953
- Zfp710 (zinc finger protein 710): (TS17, RNA in situ) PMID:20059953; (TS19, RNA in situ) PMID:20059953

Further genes annotated to more specific terms (83):
Foxn2, Kirrel3, Bin1, Smad9, Chmp4b, Lrrk2, Jag2, Id1, Tbx3, Chmp2a, Dock6, Wnt7a, Smad1, Lrrtm1, Cdkn1a, Patz1, Peg3, Enpp1, Pdcd6ip, Tshz1, Hs6st1, Pam, Itgb1, Rai1, Neo1,
Wnt6, Unc5b, Vps4a, Pdgfra, Jag1, Itga6, Vps36, Notch1, Emx1, Crabp1, Notum, Casp3, Sall1, Cdh3, Bach2, Col1a2, Chmp6, Sik1, Gad1, Pcsk5, Prdm1, Vps25, Fzd7, Mbnl1, Cobll1,
Satb2, Smad5, Esyt3, Lmx1b, Kcnh2, Lbh, Axin2, Chst11, Itga4, Chmp7, Fgf9, Spry4, Ptma, Lrp4, Pdgfa, Tnfrsf19, Perp, Fgf20, Kirrel1, Snap91, Jtb, Cited4, Zbtb7a, Bambi, Adamts3,
Ist1, Cdh2, Zfp503, Plpp3, Fndc3a, Vps37a, Hgs, Fgf17
